# bap (bagpipe)

Organism: Drosophila melanogaster
Source: ChIP-Atlas target genes
Method: ChIP-seq peaks within 1 kb of the transcription start site, averaged over public experiments; at most 1,000 genes are listed

Genes ranked by mean peak score (1000):
Creld, mtSSB, ave, Rpn6, CG5916, Mic26-27, Hacl, RhoGAP93B, TAF1C-like, MESK2, CG8613, Epg5, eca, CG9444, CG32939, CG18542, OstDelta, CG14488, MED7, Cap-H2, p24-2, Unc-115b, Capr, Prosalpha7, CG1671,
janB, janA, Sry-beta, Sry-alpha, kibra, SCCRO4, Pex23, Coq7, Gp150, mi, RabX1, mnb, CG6788, CG11857, PolA1, CG4502, Snx27, XNP, CG5116, CG42488, His2B:CG33904, His2B:CG33898, His2B:CG33896, His2B:CG33894, His2B:CG33892,
His2B:CG33890, His2B:CG33868, His2A:CG33865, His2A:CG33862, His2A:CG33850, His2A:CG33847, His2A:CG33844, His2A:CG33841, His2A:CG33838, His2A:CG33835, His2A:CG33832, His2A:CG33808, CG1965, CG1105, Pym, mRpL39, Prosbeta2, stx, ras, pug, CG46459, CG14683, CG31122, CG10864, CG4853,
jagn, Dpit47, Adf1, Unc50, CG8043, CG11755, Nrg, CG14657, CG11964, cyst, CG14441, CG14440, RpL32, CG7943, Usp47, DnaJ-1, mth, Ptpmeg, CG17129, CG13692, CG11885, rngo, Cdc50, CaBP1, CG6325,
CG9636, CG33722, CG18749, Vps36, Liprin-beta, Spec2, RpL13A, Dph4, alph, CG31041, CG15362, CG15356, osa, Pxt, CG4281, CG14054, Kpc1, CG42542, bun, Paip2, fra, PGAP3, Hsepi, eIF3c, CCHa1-R,
gammaCOP, hdm, Ykt6, CG18596, tej, pds5, Mppe, CG42271, nmo, Pop4, snama, Dbp45A, CG13742, SMC1, Hsp68, His2B:CG33910, His2B:CG33908, His2B:CG33906, His2B:CG33902, His2B:CG33900, His2B:CG33888, His2B:CG33886, His2B:CG33884, His2B:CG33882, His2B:CG33880,
His2B:CG33878, His2B:CG33876, His2B:CG33874, His2B:CG33872, His2B:CG33870, Pde11, CG15160, Oatp30B, vimar, CG30156, CG2924, CG17002, Zdhhc8, BCL7-like, udd, Cul4, RhoGAP68F, ND-SGDH, Mcm5, Art1, Naa30A, CG11409, Mgat1, CG43308, GC1,
CG12213, wake, loco, PGAP5, Flo2, CG32590, Grx5, CG13096, CheA56a, CG30122, CG5510, eIF3f1, M6, Glg1, aurA, CG3281, Ube3a, CG7600, nsl1, c(3)G, Acyp2, row, eIF4E6, CG1951, CG12118,
CG6761, CG16711, nclb, CG9641, CG3165, CG30016, CG30015, wmd, levy, CG12096, Bap60, CG5174, rb, CHOp24, CrebB, CG9215, CG8097, CG1407, CG12129, Rab10, CG17068, CG30349, CCT8, bigmax, Hmu,
slo, Ppox, Ubc6, Usp5, BtbVII, Kyat, Lk, CG34039, mRpL4, CG4440, RpS7, Anp, Tnpo-SR, Snapin, HemK2, PpD3, CG34409, CG12948, TTLL4A, nanos, CG11779, pad, SF2, CG8149, ATbp,
RpS13, Pp2A-29B, CSN8, Rs1, CG30373, klar, BORCS6, Sec23, MTA1-like, Sik3, Dpm3, Mms19, Kat60, CG3744, CG31381, CG11089, btn, HDAC6, Efa6, CG9114, Ndfip, Krn, CG7484, Spt3, DCAF12,
Der-2, Mtch, Mkp, CG34140, Hcs, HDAC3, CG45100, PIG-C, Dpm2, CG12016, Tango6, Nak, fax, Serinc, hfw, Mur2B, CG3740, CNBP, CG9849, Bulli, CG10147, sw, Sirt7, Sf3b1, Nle,
CG9175, wgn, prg, Agpat2, FAM21, CG7650, CG11180, NiPp1, CG6805, RtcB, chk, CG45092, Hil, CG9945, Vap33, tHMG1, CCT1, tant, MCU, Jon65Ai, CG4612, Brca2, Bka, NAT1, Regnase-1,
Tmem63, uno, Pif1B, Pif1A, CCT7, Tpr2, IntS8, Atx2, sud1, Vps45, PIG-S, CG9393, CG11168, Rab21, Coa7, sav, Ublcp1, spin, Srp14, EloB, Lap1, Agps, drn, rux, MCTS1,
Wdr33, CG2182, Pcif1, Fibp, Deaf1, su(sable), Dredd, Plap, CG31922, Sac1, Psf1, CG32318, CG8405, gb, CG5815, CG10038, mute, PIG-V, CG5757, CG5098, dgrn, Sec20, PRL-1, EndoGI, dome,
Ubqn, Spx, Rbcn-3A, smid, SMSr, TAF1B, Invadolysin, CG42759, Hsp110, CG5004, CG12163, Sirt4, Sf3a1, Irc, CG4119, Smurf, Pep, CG30105, mxc, Larp7, Pex10, CG12099, Rab35, nonC, Atx-1,
trio, aux, CG9205, CG31516, jvl, eff, Vps15, CG8420, CG11030, CkIalpha, Ggt-1, sov, jigr1, Stt3B, CG11839, l(3)73Ah, CG32163, Tsp39D, Polr2J, CG15141, Nup358, Atf-2, Rab19, Nph, Nlp,
viaf, His4:CG33909, His4:CG33905, His4:CG33903, His4:CG33901, His4:CG33889, His4:CG33887, His4:CG33885, His4:CG33883, His4:CG31611, His3:CG33866, His3:CG33863, His3:CG33860, His3:CG33857, His3:CG33854, His3:CG33851, His3:CG33848, His3:CG33845, His3:CG33842, His3:CG33839, His3:CG33836, His3:CG33833, His3:CG33815, His3:CG33812, His3:CG33809,
His3:CG33806, His3:CG33803, His3:CG31613, dUTPase, Art8, Slbp, Rpn2, RNaseX25, U4-U6-60K, CG7564, Phm, Pask, Sec3, COX7B, l(2)k01209, cnk, Trp1, Sar1, CG4707, CG42361, CG42360, 312, elm, MED27, Ptpa,
CG9662, CG15412, Cdc23, CG31683, CG18858, wfs1, Nup133, Hsp60A, CG8950, Mov10, SERCA, RpS24, CG3732, wapl, Coa8, CG14818, mrn, hts, Tao, CalpA, CG12301, RpS10b, Nup153, CG9784, scny,
Ppat-Dpck, Hsp83, CG14965, ssh, boca, Vps13, Rpe, Nmnat, CG7457, TER94, Ubc7, SMC3, RpS2, CG1142, a10, Fit2, Syx5, CG5861, su(w[a]), Taf7, EMC1, mbt, CG9135, omd, flfl,
mthl2, TM9SF3, psidin, PIG-L, IKKepsilon, CG9044, CG31678, Spn, Ino80, Aptx, Vps13D, CG10973, Ptp61F, Dci, IntS4, Tfb1, Arc2, ewg, Chc, CG3777, Su(var)2-HP2, Sec61beta, Spred, Ehbp1, BEAF-32,
garz, CG8841, eIF1A, Vps39, Odj, CG4622, CG11413, CG15118, CG15111, CG31687, RpS28a, Mgat2, Axn, mRF1, CG9426, cert, Wdr92, Prestin, CG4610, rut, l(3)psg2, her, asp, Trpgamma, Klp67A,
CG4452, RanBPM, CG6420, CG14244, Sec61alpha, Daxx, Papss, brun, CG2614, Hip1, Nipsnap, mRpS17, Nop60B, Usp1, THADA, Hers, shi, raskol, fwe, CkIIalpha-i1, grsm, Spc25, GCS2beta, Cdk2, CG5131,
Trax, RIOK2, GlnRS, Cog2, RIC-3, Sou, lost, CG9853, CG10347, ATP7, CG9776, CG14645, sofe, lectin-22C, Su(dx), CG2186, CG5273, Spag1, hppy, bic, CG17574, CG3760, CG30427, mRpL17, Tudor-SN,
CG34263, shtd, CG6299, CG6294, Upf1, babo, Tom7, CG8229, CG33199, Nsun5, CG42359, snf, kis, Cdk7, ArfGAP1, THG, Rnmt, RpS30, CG14442, CG14561, Rab39, Pdp, TTLL4B, alpha-Man-IIb, STUB1,
Smg5, Cap-D2, Bub3, Ance, Cep135, RpL18A, MESR4, Rga, Cul5, Bicra, Atu, barc, Aef1, pix, Srp68, CG2247, CG1703, mRpL42, PIG-N, sau, Apt1, CG15387, Lhr, Bap55, CG30195,
CG2852, CG31106, Saysd1, ND-ASHI, Fum1, Socs16D, bcn92, CG16952, z, boi, RpL34a, PIG-P, Tcs6, Trmt61, Ptpmeg2, bocks, CG8312, Yip1d1, BubR1, polybromo, corolla, ND-24, RNaseZ, CG12909, Idh3b,
Scm, Dh44, Rai1, CG13005, CG11403, homer, Liprin-alpha, CG9003, CG34228, CG3548, ATPsynF, Sumo, Usp7, fln, Nca, CG7646, lmgB, lmgA, CG17834, Kap3, CG34348, Prtl99C, CG42592, Atg16, Polr1D,
brat, Pop2, CG6928, tyn, rump, Hira, pon, mu2, Cnb, Alms1a, Asator, eRF1, Rbbp5, RpL26, CG3902, CG31493, mod(mdg4), Or9a, Neb-cGP, SmE, CG34132, wac, blw, PIG-U, DIP2,
CG42260, CG13097, Tsr1, CG2224, CDase, foi, TfIIFalpha, GstO1, CG1024, Desat1, CG46427, CG17207, COX7A, Arl2, stl, CycB, Xbp1, CG9406, RtGEF, La, fab1, CG5114, CG33981, mRpL37, Rbp1,
rno, mri, Glos, CG31974, CG2938, CG11454, Actbeta, SkpA, Hmt4-20, Ttc19, Acn, HP4, CG8209, Cog1, CG9581, CG9578, pod1, C3G, mRpL47, Kdm3, CG8176, ast, S, Cbp20, CG7218,
usp, Scsalpha1, CG4313, Actn, CG5664, Top1, EMC3, Dpy-30L1, Rrp46, Irp-1B, vers, bsf, Ntf-2r, pic, CG7966, Atpalpha, a6, Zip48C, SP1029, PhKgamma, sip3, betaGlu, CG10616, Alg9, Hsc70-5,
CG8531, unk, HDAC4, CG15743, Pvr, Zip99C, CG34133, Orc5, CG46398, Arpc1, Sec24CD, cm, sloth2, sloth1, zf30C, gzl, Ccm3, CG6136, Cubn2, CG14130, Rab30, Map205, Caper, Atg14, Vago,
CG2076, ftz-f1, Ccdc85, Cortactin, AnxB9, CG32554, eIF3a, CG1074, beta-PheRS, Usp32, Rab8, l(3)76BDm, asf1, CG11342, CkIIbeta, CG10600, lqf, X11L, side-VII, mys, fs(1)h, Pnn, Hsc70-3, CG7326, Dora,
lilli, NTPase, sordd1, ORY, r2d2, Herp, sra, spas, Miro, Bin1, E2f1, Tpc1, CG10809, cactin, Pp4-19C, vilya, dwg, CG3420, CG15525, CG11504, Npc2a, Got2, CG6923, CG43062, SdhBL,
Flacc, Rubicon, fy, emb, P58IPK, bai, Ythdf, CG5214, CG17734, CG14270, CG10803, ND-B14.5A, Mapmodulin, mRpL10, fz3, bug, Diap2, htk, CG8578, ArgRS, Rme-8, Cf2, CG3008, wcy, CG4949,
Lam, Hel25E, sut1, slv, Srrm1, CG10418, inc, CG14795, UQCR-14, Torsin, Cbp80, cpb, Pp1alpha-96A, robo1, Rab6, Phae1, PI31, CG11396, Dd, CG1486, Cdep, S6kII, Rtf1, Dhod, Sys1,
CtsB, amrt, Sema1a, KLHL18, GCC185, Sym, RpS29, Madm, mus101, Rcd2, Mrgn1, CG9427, CG8319, Gmd, CG3792, lolal, CG10914, GluProRS, AP-1sigma, mago, Tmtc3, Rpn10, gudu, CG5149, mam,
conv, ckn, aPKC, Sps1, RN-tre, CG31698, CG15404, CG5721, pasi1, CG43102, okr, CG3558, CycT, ssx, hyd, Smyd5, Oga, rpk, Dlip2, CG30389, mgr, Irbp, Galphas, Pax, CG13085
